Organism: Mus musculus
Source: Alliance of Genome Resources disease annotations
Evidence codes: IEA electronic annotation; TAS traceable author statement

Associated genes (1):
- Ahi1 (Abelson helper integration site 1): implicated, TAS (Ahi1<tm1Jgg>) PMID:21623382 | implicated via orthology, IEA based on AHI1 (Hsa)

Disease: Joubert syndrome 3
A Joubert syndrome that has material basis in homozygous mutation in the AHI1 gene on chromosome 6q23.3.
Identifier: DOID:0110998
Synonyms: AHI1-RELATED CONDITION; JBTS3
Parent terms: is a Joubert syndrome; is a ocular motility disease; is a Muscle Hypotonia
